Organism: Homo sapiens
Source: Harmonizome dataset GO Biological Process Annotations 2015
Set type: biological process

Genes (77):
- ADAM10 (ADAM metallopeptidase domain 10)
- ADAM17 (ADAM metallopeptidase domain 17)
- AIF1 (allograft inflammatory factor 1)
- C1QBP (complement C1q binding protein)
- C3AR1 (complement C3a receptor 1)
- C5 (complement C5)
- C5AR2 (complement C5a receptor 2)
- CALR (calreticulin)
- CAMK1D (calcium/calmodulin dependent protein kinase ID)
- CCL19 (C-C motif chemokine ligand 19)
- CCL2 (C-C motif chemokine ligand 2)
- CCL21 (C-C motif chemokine ligand 21)
- CCL3 (C-C motif chemokine ligand 3)
- CCL5 (C-C motif chemokine ligand 5)
- CCL7 (C-C motif chemokine ligand 7)
- CCR1 (C-C motif chemokine receptor 1)
- CCR2 (C-C motif chemokine receptor 2)
- CCR7 (C-C motif chemokine receptor 7)
- CD74 (CD74 molecule)
- CMKLR1 (chemerin chemokine-like receptor 1)
- CREB3 (cAMP responsive element binding protein 3)
- CXCL1 (C-X-C motif chemokine ligand 1)
- CXCL10 (C-X-C motif chemokine ligand 10)
- CXCL11 (C-X-C motif chemokine ligand 11)
- CXCL12 (C-X-C motif chemokine ligand 12)
- CXCL13 (C-X-C motif chemokine ligand 13)
- CXCL2 (C-X-C motif chemokine ligand 2)
- CXCL3 (C-X-C motif chemokine ligand 3)
- CXCL5 (C-X-C motif chemokine ligand 5)
- CXCL6 (C-X-C motif chemokine ligand 6)
- CXCL8 (C-X-C motif chemokine ligand 8)
- CXCL9 (C-X-C motif chemokine ligand 9)
- CXCR2 (C-X-C motif chemokine receptor 2)
- EDN1 (endothelin 1)
- EDN2 (endothelin 2)
- EDN3 (endothelin 3)
- EDNRA (endothelin receptor type A)
- F2RL1 (F2R like trypsin receptor 1)
- F7 (coagulation factor VII)
- GAS6 (growth arrest specific 6)
- GREM1 (gremlin 1, DAN family BMP antagonist)
- IL23A (interleukin 23 subunit alpha)
- IL4 (interleukin 4)
- IL6 (interleukin 6)
- IL6R (interleukin 6 receptor)
- JAM3 (junctional adhesion molecule 3)
- LBP (lipopolysaccharide binding protein)
- LYN (LYN proto-oncogene, Src family tyrosine kinase)
- MMP28 (matrix metallopeptidase 28)
- MPP1 (MAGUK p55 scaffold protein 1)
- MTUS1 (microtubule associated scaffold protein 1)
- NCKAP1L (NCK associated protein 1 like)
- NOD2 (nucleotide binding oligomerization domain containing 2)
- PADI2 (peptidyl arginine deiminase 2)
- PF4 (platelet factor 4)
- PF4V1 (platelet factor 4 variant 1)
- PLA2G7 (phospholipase A2 group VII)
- PPBP (pro-platelet basic protein)
- PTK2B (protein tyrosine kinase 2 beta)
- PTPRJ (protein tyrosine phosphatase receptor type J)
- RAC1 (Rac family small GTPase 1)
- RAC2 (Rac family small GTPase 2)
- RARRES2 (retinoic acid receptor responder 2)
- S100A14 (S100 calcium binding protein A14)
- S100A7 (S100 calcium binding protein A7)
- SERPINE1 (serpin family E member 1)
- SLIT2 (slit guidance ligand 2)
- THBS1 (thrombospondin 1)
- THBS4 (thrombospondin 4)
- TIRAP (TIR domain containing adaptor protein)
- TMEM102 (transmembrane protein 102)
- TNFSF14 (TNF superfamily member 14)
- VEGFC (vascular endothelial growth factor C)
- VEGFD (vascular endothelial growth factor D)
- WNT5A (Wnt family member 5A)
- XCL1 (X-C motif chemokine ligand 1)
- ZNF580 (zinc finger protein 580)

Gene set: regulation of leukocyte chemotaxis
Any process that modulates the frequency, rate, or extent of leukocyte chemotaxis. (Gene Ontology, GO_0002688)
Link: http://amigo.geneontology.org/amigo/term/GO:0002688
